Organism: Homo sapiens
Source: singleCellBase
Tissue: Lymph node

Markers, PMID 32866963 (5):
CD3D, CD3E, CD3G, CD4, IL7R

Cell type: CD4 T cells, Lymph node
Subtypes: CD4+ T cells
Papers: Human germinal centres engage memory and naive B cells after influenza vaccination
